Organism: Mus musculus
Source: miEAA, GO Annotations indirect mature

microRNAs (50):
mmu-miR-804, mmu-miR-222-3p, mmu-miR-136-5p, mmu-miR-7b-5p, mmu-miR-335-5p, mmu-miR-495-3p, mmu-miR-1927, mmu-miR-5135, mmu-miR-706, mmu-miR-875-3p, mmu-miR-221-3p, mmu-miR-34b-5p, mmu-miR-340-5p, mmu-miR-1192, mmu-miR-9-5p, mmu-miR-297a-5p, mmu-miR-709, mmu-miR-3103-3p, mmu-miR-324-3p, mmu-miR-546, mmu-miR-1199-5p, mmu-miR-1195, mmu-miR-876-5p, mmu-let-7b-5p, mmu-miR-139-5p,
mmu-miR-10a-5p, mmu-miR-741-3p, mmu-miR-301b-3p, mmu-miR-3089-5p, mmu-miR-665-3p, mmu-miR-714, mmu-miR-26a-5p, mmu-miR-3473a, mmu-miR-3082-5p, mmu-miR-223-3p, mmu-miR-132-3p, mmu-miR-17-5p, mmu-miR-185-5p, mmu-miR-875-5p, mmu-miR-19b-3p, mmu-miR-541-5p, mmu-miR-503-5p, mmu-miR-298-5p, mmu-miR-339-5p, mmu-miR-759, mmu-miR-125b-5p, mmu-miR-149-5p, mmu-miR-882, mmu-miR-362-5p, mmu-miR-10b-5p

microRNA set: negative regulation of kinase activity (GO:0033673)
